Gene set: HP_DEFORMED_TARSAL_BONES
Species: Homo sapiens
Database: MSigDB 2026.2.Hs, Human Phenotype Ontology
Description: Deformed tarsal bones
Exact source: HP:0008119

Members (15):
- RNU5B-1 (RNA, U5B small nuclear 1)
- EZH2 (enhancer of zeste 2 polycomb repressive complex 2 subunit)
- PHGDH (phosphoglycerate dehydrogenase)
- MET (MET proto-oncogene, receptor tyrosine kinase)
- ATP6AP2 (ATPase H+ transporting accessory protein 2)
- RBMX (RNA binding motif protein X-linked)
- ADAMTSL1 (ADAMTS like 1)
- GDF5 (growth differentiation factor 5)
- NALCN (sodium leak channel, non-selective)
- TPM2 (tropomyosin 2)
- TNNI2 (troponin I2, fast skeletal type)
- ZEB2 (zinc finger E-box binding homeobox 2)
- COL1A2 (collagen type I alpha 2 chain)
- HOXD10 (homeobox D10)
- ECEL1 (endothelin converting enzyme like 1)
